GO term: positive regulation of macromolecule biosynthetic process
Species: Gallus gallus
Database: Gene Ontology annotations
Description: Any process that increases the rate, frequency or extent of the chemical reactions and pathways resulting in the formation of a macromolecule, any molecule of high relative molecular mass, the structure of which essentially comprises the multiple repetition of units derived, actually or conceptually, from molecules of low relative molecular mass.
Identifier: GO:0010557
Parent terms: is a positive regulation of biosynthetic process; is a regulation of macromolecule biosynthetic process; is a positive regulation of macromolecule metabolic process
Regulates: positively regulates macromolecule biosynthetic process
Child terms with annotated genes: positive regulation of glycoprotein biosynthetic process (8); positive regulation of gene expression (522); positive regulation of MHC class I biosynthetic process (3); positive regulation of MHC class II biosynthetic process (5); positive regulation of glycogen biosynthetic process (9); positive regulation of integrin biosynthetic process (3); positive regulation of hemoglobin biosynthetic process (4); positive regulation of hyaluronan biosynthetic process (2); positive regulation of RNA biosynthetic process (968); positive regulation of DNA biosynthetic process (9)
Aspect: biological process
Further genes annotated only to more specific terms: 1354
Evidence codes: ISS sequence or structural similarity

Genes annotated directly (1):
- MTPN (myotrophin): involved in, ISS
